Transcription factor: mep-1 (MOG interacting and ectopic P-granules protein 1)
Species: Caenorhabditis elegans
Database: TransmiR v3, ChIP-seq

Level 1: binding at a predicted promoter (7):
cel-mir-249, cel-mir-356a, cel-mir-239a, cel-mir-354, cel-mir-1824, cel-mir-243, cel-mir-5549
